Transcription factor: Hand2 (heart and neural crest derivatives expressed 2)
Species: Mus musculus
Database: DoRothEA, low-confidence levels D and E
Confidence scale: A (highest, curated) to E (lowest, predicted from motifs or co-expression)

Confidence E, positive mode of regulation (437):
Nrp2, Psd, Nr2f2, Col4a6, Zfp978, Mab21l1, Extl1, Arhgef17, Zfp992, Tafa5, Lama2, Pianp, Efemp1, Ncam2, Mfap4, Ptprn, Amigo1, Ccn2, Abca6, Tmem35a, Mtcl1, Rbm20, Snph, Igfbp7, Inmt,
Nexn, Pmp22, Pdgfrl, L1cam, Ldb3, Islr, Prune2, Tceal5, Fez1, Synpo2, Dip2c, Mtus2, Tceal1, Cadm2, Wfs1, Meis1, Rilpl1, Ankrd35, Adra1b, Kank2, Smyd1, Ces1g, Pgr, Celf2, Fbxl7,
Dgkb, Cadm3, Lpp, Ppp1r14a, Smpx, B4gat1, Ces1b, Nrxn1, Meis2, Shisa4, Slc22a17, Msrb2, Kcnmb1, Penk, Chrm2, Prima1, Cab39l, Faxc, Sox2, Snap91, Dync1i1, Chst7, Nyap1, Zfp985, Ctxn1,
Gdf10, Nxph3, Cnrip1, Chrna3, Crispld1, Parva, Pid1, Sorcs1, Vip, Sorbs1, Efemp2, Zfp980, Flnc, Tmem59l, Nefl, Reep2, Scrg1, Atp10a, Ckb, Zfp945, Itgbl1, Zfp981, Tpm2, Akt3, Apbb1,
Lmo3, Sfrp5, Ldoc1, Vit, Dpp6, Dcn, Mgp, Aspn, Col6a1, Plin4, Col5a2, Rprm, Cacnb2, Map6, Sgce, Fut4, Ptgis, Hspb7, Prkg1, Phyhipl, Prkd1, Pomgnt2, Zfp986, Kcnj12, Pde3a,
Rab34, Lrrc3, Lims2, Atp1a3, Pdzd4, Zfhx4, Sod3, Zfp990, Pla2g5, Tns1, Rbpms, Heph, Armc9, Rnf150, Mylk, Map1b, Atp1a2, Prdm8, Eln, Rasd2, Tmem240, Rai2, Glt8d2, 2510009E07Rik, Fxyd1,
Adcyap1r1, Mt3, Hif3a, Gnao1, Ncam1, Ehd2, Gria1, Tsc22d3, Anks1, Ccdc9b, Slc1a7, Casq2, Maob, Ccdc107, Tm6sf2, Hspb6, Agtr1a, Sgca, Gjc2, Cartpt, Hacd1, Serping1, Btc, Npr2, Srpx,
Fbxl22, Zfp947, Mfge8, Zfp984, Kcnh2, Ramp1, Slitrk4, Ptchd1, Popdc2, Zfp771, 4930447C04Rik, Prkca, Ttll7, Hsd17b6, Cnpy4, Insyn1, Reep1, Bmp4, Mfap5, Pnck, Chd5, Ces1c, Plekhb1, Jph2, Tceal3,
Syde1, Des, Klhl23, Ccdc69, Cd99l2, Drp2, Dstn, Igfbp6, Rras, Ngb, Lgi4, Ryr2, Myh11, F3, Col6a3, Speg, Mgarp, Sparcl1, Zfp760, Cbx7, Csdc2, Masp1, Sp5, Ston1, Cdh2,
Cpxm2, Agtr1b, Igsf9b, Kcnip3, Plp1, Ebf4, Epdr1, Fam181b, Arhgap10, Rgs22, Tns2, Gpbar1, Ddr2, Prph, Kif1a, Slit2, Hspb2, Eml1, Col6a2, Ltbp4, Cend1, Pdzrn3, Zfp820, Kcnb1, Sorcs3,
Slc29a1, Npr1, Ces1d, Kcnk2, Negr1, Cdh19, Prelp, Plxnb3, Zfp989, Angptl1, Tcf21, Pth1r, Tmem100, Dnali1, Cacna1c, Pirt, Nr2f1, Otogl, Arhgef25, Atp8b2, Pkd2, Arhgef4, Chn2, Adcy5, Ccdc92,
Dmd, Caly, Ndn, Zfp944, Brsk1, Phox2a, Cap2, B3galt2, Hspg2, D430019H16Rik, Rspo1, Nacad, Pdzrn4, Sorbs2, Stard13, Pgap4, Inpp5a, Uchl1, Podn, Tpm1, Dlx1, Tead3, Axl, Npy, C1rb,
Shisal1, Tmem132b, C1ra, Cdo1, Npas3, Gask1a, Art4, Cnksr2, Glrb, Olfml3, Dmpk, Cox7a1, Nova1, Smtn, Slc7a14, Asb5, Zfp991, Mpp2, Zfp943, Tagln, Omd, Ube2ql1, Smoc2, Ror2, Dbh,
Zfp946, Cplane2, Ggt5, Gmpr, Zfp987, Hand1, Gata4, Efs, Slitrk3, Tln1, P3h2, Sh3bgr, Gpc4, Fmod, Mrgprf, Myl9, Nrxn3, C7, Nid1, Tmem130, Zfp995, Nppa, Rab11fip3, Phf19, C1qtnf2,
C1s1, Pkdcc, Actg2, Cav1, Odad2, Pdgfra, Marveld1, Scn7a, Fermt2, Tacr2, Fibin, Epb41l1, Mast1, Fstl1, Apcdd1, Ces1h, Myh10, Pln, Klhl42, Mapt, Col8a2, Rex2, Lamb2, Tagln3, Enkd1,
Clip3, Cxxc4, Antxr2, Fxyd6, Zfp988, Ppfia2, Rerg, Obsl1, Tceal6, Zfp993, St3gal3, Adam33, Tub, Nap1l3, Arhgef26, Cnn1, Aox1, Ar, Scube1, Snai2, Zfp994, Gas6, Plpp7, Adcy2, Cand2,
Tgfb1i1, Dtx3, Prdm11, Fn1, Foxd3, Wasf1, Trim29, Cald1, Man2b2, Pgm5, Cacna1h, BC034090, Fbln1, Grik3, Hs6st2, Zfp534, Slc16a12, C1s2, Tshz3, Sspn, Igsf11, Fbln5, Rasl11a, Htra1, Jcad,
Tmem204, Lmod1, Bex3, Grik5, Mamdc2, Antxr1, Nkx3-2, Zfp942, Acta2, Gas1, Acvrl1, Zfp979
